# ASCL3 (achaete-scute family bHLH transcription factor 3)

Organism: Homo sapiens
Source: ChEA3 tissue library, heart
Content: genes co-expressed with the factor in samples of this tissue

Co-expressed genes (300):
RP11-432M8.13, KB-1410C5.1, RP11-5P18.3, RP3-431A14.4, RARRES2P11, TSEN15P1, RP11-178A10.3, PTP4A1P4, METTL8P1, CT45A1, OPN1MW3, RP11-91A18.1, RP1-172N19.3, RP11-583F24.3, OR7G2, SERBP1P2, RP11-561G1.3, RP11-408E1.1, RP11-643N23.2, RP11-182J1.11, FECHP1, RBM22P12, RPL37P10, RP11-178H8.3, RP11-160K17.1,
AC007064.22, OR6J1, OR2T10, SSU72L6, HMGN1P9, CT47B1, XXBAC-BPG637J10.3, RP11-149F8.4, RAP1BP3, RP11-107P7.1, CTC-360J11.5, RP11-453O22.1, AC013403.13, RPL17P45, RP5-884C9.3, AC000111.5, HMGA1P7, RP3-364H10.1, RFKP1, RAB9AP4, SEPTIN7P4, RP11-124D2.1, PLA2G2E, AL139333.1, RP1-52J10.9,
RP5-947P14.2, RP11-101E19.8, CNN2P7, MTND4P1, MTND4P11, TRBV25OR9-2, RPIAP1, FUNDC2P3, RP11-44N17.2, OR7E103P, RP11-77B22.1, TRAJ31, RP11-301G19.2, GNAI2P2, OR2L5, RP11-502F1.2, TRBV5-8, HMGB1P25, AC097499.2, FAM90A5, RP11-2P2.1, RPS11P1, RPLP0P1, RAD1P1, AC093084.1,
RP11-555K2.2, RP11-586K12.5, FAR1P1, RP11-361M10.4, GTF2IP22, RP11-1281K21.9, RP11-497J7.4, RP11-166B2.9, RP11-680G24.7, RP11-958N24.4, RP11-586D5.3, OR10U1P, RP11-286H14.1, DYNLL1P5, NDUFS5P2, CTA-415G2.2, OR7E4P, RP11-782E2.2, DNAJA1P1, PGGT1BP2, KRTAP2-4, MICG, RP11-114H7.3, KRT82, RP11-864G5.8,
KRT18P50, CYP3A54P, RP3-347M6.3, RP11-344N17.11, PRSS3P1, KB-288A10.19, MTND1P5, TOMM22P6, RP11-621H8.1, RP11-1H8.6, PLA2G12AP2, RP11-118N24.2, KRTAP4-8, AP000889.2, CFL1P7, RP11-432L12.1, TAAR1, RBBP4P6, PRAMEF20, RPS7P2, OR9I1, GU182343.5, RP4-576H24.5, RPS27P26, RP11-545J16.1,
RP13-77O11.11, RP3-461P17.6, RP11-666O2.1, CDY2A, RP11-665E10.3, ARL2BPP8, RP11-573C10.1, AC063976.2, OR7E23P, AC006328.1, AC012005.2, AC002069.6, AC103563.3, WBP1LP5, RP11-468N14.10, TPM3P2, SPTLC1P4, AKIRIN2P1, RP11-147B8.2, RPL30P9, SLC66A2P1, PGAM3P, AGGF1P6, OR1A1, ALDH7A1P4,
RP11-738O11.12, RP11-79C23.1, AC073135.7, SEPTIN14P13, SEPTIN14P3, SEPT14P9, RP11-399L7.3, OR6C74, AP000445.2, SPPL2C, CLDN17, OSBPL9P5, PGBD4P1, RP11-232A1.2, RP11-192I24.1, RPL21P9, IFNA14, UBE2Q2P8, RP1-66C13.1, CCL1, GS1-309P15.3, BNIP3P7, FAT1P1, CTD-3105H18.5, DEFB108C,
USP17L12, RP11-109P14.2, RP3-492P14.2, IMMP1LP2, RP11-419C19.3, HMGN1P30, USP17L21, RP11-234P3.2, RP11-1217F2.17, RP11-692C24.3, DPRXP7, TRAJ11, OR4C5, TRAV6, RP11-90P16.1, AGGF1P7, OR2Y1, AC073987.2, HSPE1P24, RP11-75N20.2, PGAM1P13, RP1-140K8.3, NF1P5, AC152010.1, RP11-265D19.7,
AC007967.4, RP11-7G12.2, KRTAP22-2, PRAMEF15, CTHRC1P1, MTND6P33, GNG10P1, OR4G3P, NDUFB2P1, IGBP1P5, RPL12P3, MTND4LP2, MROH4P, OR2M1P, MTHFD2P3, RPSAP34, RP11-690C23.5, TUBB4BP1, RP1-93L7.4, OR8X1P, AC018512.1, RP11-355I22.8, IGHV3-41, HMGN2P16, PIGPP2,
P2RY10BP, TRBV8-2, RP11-591L14.2, AC002314.4, DLGAP5P1, GS1-541M1.2, LL22NC03-30E12.10, MRPS18BP2, RP11-467M13.2, RP11-680G24.1, TPMTP4, POM121L12, GARIN3P1, KRTAP15-1, RP11-402P6.5, RP11-586K12.7, AC002523.1, CH17-219N22.1, FAM27E4, OR2G6, RARRES2P10, RP11-1081L13.5, RP11-361F19.1, RP11-598D12.1, UBE2V1P8,
AL050303.11, RP11-380D15.2, AC004866.1, RP11-693I21.1, MCRIP2P2, MEF2AP1, OR2G2, OR7G1, AC010468.3, RP11-461O14.3, RP11-630H24.4, TRDJ4, ASNSP4, RP11-315O8.1, RP11-447G11.1, RP11-813B8.2, SAPCD2P4, GCNT1P2, RP11-536C10.14, AC011998.2, RFC3P1, OR8B2, OR2AJ1, RP11-318G8.1, RFC5P1,
RPL38P1, OR9S24P, COX6CP7, OR5K3, AKR1B1P6, OR5M14P, RP11-130N24.2, OR4F14P, AC005033.6, IGLVIV-65, MTCO2P4, RP1-197O17.3, RP11-382F24.1, RP11-1072N2.4, CXorf51A, TSPY6P, SIGLEC29P, RP3-393B19.1, AP000351.1, POLR3KP2, RP11-962G15.2, AC010894.4, AL645922.1, CR753845.1, RP11-326A19.2
